Organism: Mus musculus
Source: CellMarker 2.0
Tissue: Undefined
Condition: normal

Marker genes (44):
- Ptprc (protein tyrosine phosphatase receptor type C): company (PMID )
- Pecam1 (platelet/endothelial cell adhesion molecule 1): company (PMID )
- Il1rl1 (interleukin 1 receptor-like 1): company (PMID )
- Cd2 (CD2 antigen): company (PMID )
- Itga2 (integrin alpha 2): company (PMID )
- Cd96 (CD96 antigen): company (PMID )
- Il7r (interleukin 7 receptor): reported as CD127; company (PMID )
- Klrd1 (killer cell lectin-like receptor, subfamily D, member 1): reported as CD94; company (PMID )
- Ifngr1 (interferon gamma receptor 1): reported as CD119; company (PMID )
- Mme (membrane metallo endopeptidase): reported as CD10; company (PMID )
- Itgae (integrin alpha E, epithelial-associated): reported as CD103; company (PMID )
- Cd69 (CD69 antigen): company (PMID )
- MHC class II: company (PMID )
- CD182: company (PMID )
- Fcgr3 (Fc receptor, IgG, low affinity III): reported as CD16; company (PMID )
- Ncr1 (natural cytotoxicity triggering receptor 1): company (PMID )
- Flt3 (FMS-like tyrosine kinase 3): company (PMID )
- Il2rb (interleukin 2 receptor, beta chain): reported as CD122; company (PMID )
- CD8: company (PMID )
- CD45RA: company (PMID )
- Cxcr3 (C-X-C motif chemokine receptor 3): company (PMID )
- Cd44 (CD44 antigen): company (PMID )
- ROR gamma T: company (PMID )
- Spn (sialophorin): company (PMID )
- Cx3cr1 (C-X3-C motif chemokine receptor 1): company (PMID )
- CD57: company (PMID )
- Klrb1c (killer cell lectin-like receptor subfamily B member 1C): reported as CD161; company (PMID )
- CD319: company (PMID )
- CD161c: company (PMID )
- Plaur (plasminogen activator, urokinase receptor): company (PMID )
- Cd1d1 (CD1d1 antigen): company (PMID )
- CD161b: company (PMID )
- Thy1 (thymus cell antigen 1, theta): reported as CD90; company (PMID )
- Il12rb1 (interleukin 12 receptor, beta 1): reported as CD212; company (PMID )
- Cd160 (CD160 antigen): company (PMID )
- CD196: company (PMID )
- Kit (Kit proto-oncogene receptor tyrosine kinase): reported as CD117; company (PMID )
- Ly6a (lymphocyte antigen 6 family member A): reported as Sca-1; company (PMID )
- Klrg1 (killer cell lectin-like receptor subfamily G, member 1): company (PMID )
- CD314: company (PMID )
- Cd4 (CD4 antigen): company (PMID )
- Cd34 (CD34 antigen): company (PMID )
- CD45RO: company (PMID )
- Zbtb16 (zinc finger and BTB domain containing 16): reported as PLZF; company (PMID )

Cell type: Lymphoid cell, Undefined
Cell Ontology: CL:0001065
